Organism: Homo sapiens
Source: Enrichr library Rummagene transcription factors
Set type: gene sets mined from supplementary tables of open-access papers
Resource: https://rummagene.com/

Genes (201):
AGO1, AGO2, AR, ARID1A, ARID5B, ASH2L, ATF3, ATRX, BATF, BAZ2B, BPTF, BRCA1, BRD2, BRD3, BRD4, CBX1, CBX3, CDK9, CEBPA, CEBPB, CENPB, CHD1, CHD4, CHD7, CHD8,
CIITA, CREB1, CREBBP, CTCF, CTNNB1, CXXC1, DAXX, DDX5, DMRT2, DNMT1, DNMT3B, E2F4, E2F6, EBF1, EED, EHMT2, ELF3, ELK4, EP300, ESR1, ESRRB, ETS1, EZH2, FOS, FOXA1,
FOXA2, FOXD3, FOXH1, GABPA, GATA1, GATA2, GATA3, GATA4, GTF2B, GTF2I, GTF3C2, HCFC1, HDAC1, HDAC2, HDAC8, HHEX, HMGA2, HNF4A, HNRNPK, HOXA10, HOXA3, HOXA4, HOXA9, HOXB1, HOXC9,
HOXD9, IRF4, JARID2, JAZF1, JUN, JUND, KAT2A, KAT2B, KDM1A, KDM2A, KDM5A, KDM5B, KDM6A, KDM6B, KMT2A, KMT2B, LDB1, LIN28A, LMO2, MAF, MAFB, MAFK, MECP2, MNT, MXI1,
MYB, MYBL2, MYCN, MYOD1, NANOG, NANOGP1, NANOGP8, NCOA3, NCOA6, NCOR1, NCOR2, NFE2, NFYA, NFYB, NIPBL, NOTCH1, NR3C1, ONECUT1, PAX5, PAX6, PBX1, PKNOX1, POLR2A, POLR2B, POLR2G,
POLR2H, POU2F2, POU5F1, POU5F1B, PRDM2, RAD21, RAG1, RARA, RARB, RBBP5, RBPJ, RCOR1, RELA, REST, RFX5, RNF2, RUNX2, RUNX3, RXRA, SATB1, SETDB1, SIN3A, SIN3B, SIX5, SMAD1,
SMAD3, SMAD4, SMAD5, SMARCA4, SMARCA5, SMARCB1, SMARCC1, SMARCC2, SMC1A, SMC3, SOX2, SPI1, STAG1, STAT1, STAT2, STAT3, SUPT5H, SUZ12, TAF1, TAF1L, TAF3, TAF7, TAL1, TBL1XR1, TBP,
TBX3, TBX5, TCF12, TCF3, TCF7L2, TEAD4, TET1, TET2, TET3, TFAP2A, TFAP2C, TFCP2L1, THRB, TOP1, TP53, TRIM24, TRIM28, UBTF, USF1, USF2, VDR, XPA, YBX1, YY1, ZBTB33,
ZFHX3

Set: PMC7162552-pcbi.1007800.s008.txt--CTCF Interactors CTCF
Study: PMC7162552
